Disease: Forney Robinson Pascoe Syndrome
Species: Homo sapiens
Database: Rat Genome Database disease ontology annotations
Identifier: DOID:9002220
Synonyms: Congenital heart disease, deafness, and skeletal malformations
Parent terms: is a mitral valve insufficiency; is a syndrome; is a osteosclerosis; is a Bilateral Hearing Loss; is a Multiple Abnormalities
Evidence codes: EXP inferred from experiment

Genes annotated directly (1):
- MAP3K7 (mitogen-activated protein kinase kinase kinase 7): EXP from CTD
